Organism: Mus musculus
Source: Gene Ontology annotations
Aspect: biological process
Evidence codes: IEA electronic annotation

Genes annotated directly (2):
- Gpd1: involved in, IEA
- Gpd1l: involved in, IEA

GO term: glycerol-3-phosphate catabolic process
The chemical reactions and pathways resulting in the breakdown of glycerol-3-phosphate, a phosphoric monoester of glycerol.
Identifier: GO:0046168
Synonyms: glycerol-3-phosphate breakdown; glycerol-3-phosphate catabolism; glycerol-3-phosphate degradation
Parent terms: is a glycerol-3-phosphate metabolic process; is a organophosphate catabolic process; is a carbohydrate derivative catabolic process
